Organism: Drosophila melanogaster
Source: FlyEnrichr library GO Biological Process GeneRIF Predicted zscore
Set type: genes predicted for the term from their co-expression with genes already linked to it

Genes (19):
- Akap200 (A kinase anchor protein 200)
- tsh (teashirt)
- kuz (kuzbanian)
- Vang (Van Gogh)
- Cyfip (Cytoplasmic FMR1 interacting protein)
- spi (spitz)
- Brf (Brf RNA polymerase III subunit)
- Src42A (Src oncogene at 42A)
- Dark (Death-associated APAF1-related killer)
- drk (downstream of receptor kinase)
- Klp61F (Kinesin-like protein at 61F)
- Map205 (Microtubule-associated protein 205)
- Pak3 (Pak3)
- aop (anterior open)
- Ge-1 (Ge-1)
- CycY (Cyclin Y)
- Lam (Lamin)
- Hem (HEM-protein)
- Dg (Dystroglycan)

Gene set: Cdc42 protein signal transduction (GO:0032488)
